CHP1 (Homo sapiens): relations recorded in curated interaction databases

CHP1 interacts with AAR2 (BioGRID) [PMID 28515276]; AKT3 (IntAct/BioGRID) [PMID 34591612]; ATG9A (BioGRID) [PMID 34369648]; ATP2A1 (BioGRID) [PMID 34079125]; BRF2 (IntAct) [PMID 17353931]; CA9 (BioGRID) [PMID 28692057]; CANX (IntAct/BioGRID) [PMID 29568061]; CCDC6 (BioGRID) [PMID 32062451]; CCNF (BioGRID) [PMID 36114006]; CD274 (BioGRID) [PMID 32941674]; CD81 (IntAct) [PMID 32900848]; CFTR (IntAct) [PMID 26618866, 36012204]; CLN6 (IntAct) [PMID 30177828]; COG4 (BioGRID) [PMID 33961781]; CSAG1 (IntAct) [PMID 32761762]; CTDP1 (IntAct/BioGRID) [PMID 31240132]; CUL3 (BioGRID) [PMID 35563538]; DPP4 (BioGRID) [PMID 34709727]; DUSP22 (BioGRID) [PMID 27432908]; DUSP6 (BioGRID) [PMID 27432908]; ECT2L (IntAct/BioGRID) [PMID 32203420]; ELAVL1 (BioGRID) [PMID 19322201]; ESR1 (IntAct/BioGRID) [PMID 31527615]; FAS (BioGRID) [PMID 34917906]; FEM1A (BioGRID) [PMID 33961781].
CHP1 interacts with FHIP1A (IntAct) [PMID 34882091]; GAPDH (HPRD) [PMID 15312048]; GPAT3 (BioGRID) [PMID 35271311]; GPAT4 (BioGRID) [PMID 35271311]; HNF4A (BIND) [PMID 14988562]; HRAS (BioGRID) [PMID 30639242]; IFITM3 (IntAct/BioGRID) [PMID 30833792, 34709727]; IFT27 (IntAct) [PMID 27173435]; INS (BioGRID) [PMID 32457219]; INSR (IntAct/BioGRID) [PMID 35384245]; INSRR (IntAct/BioGRID) [PMID 35384245]; KIF1B (HPRD) [PMID 12204119]; KRAS (BioGRID) [PMID 30639242]; LAMP1 (IntAct/BioGRID) [PMID 29568061]; MAD2L2 (IntAct/BioGRID) [PMID 29656893]; MAPT (IntAct) [PMID 35063084]; MFSD4A (BioGRID) [PMID 33961781]; MOSPD2 (IntAct) [PMID 29858488]; MOV10 (BioGRID) [PMID 22658674]; MS4A4A (IntAct/BioGRID) [PMID 30833792]; NXF1 (BioGRID) [PMID 22658674]; OTULINL (BioGRID) [PMID 31056421]; P2RY6 (IntAct/BioGRID) [PMID 30833792]; P2RY8 (BioGRID) [PMID 33961781]; PCM1 (BioGRID) [PMID 32062451].
CHP1 interacts with PHB1 (BioGRID) [PMID 27025967]; PPT1 (BioGRID) [PMID 26217791]; PRSS23 (IntAct/BioGRID/HPRD) [PMID 16169070]; PTP4A3 (IntAct) [PMID 17353931]; PTPN1 (BioGRID) [PMID 32877691]; RAB7A (BioGRID) [PMID 34432599]; RET (BioGRID) [PMID 32062451]; RHOA (IntAct/BioGRID) [PMID 31980649]; RIGI (BioGRID) [PMID 32513696]; RIPK4 (IntAct/BioGRID) [PMID 26972000]; SEC61B (BioGRID) [PMID 34079125]; SHMT2 (BioGRID) [PMID 22658674]; SLC15A3 (IntAct/BioGRID) [PMID 30833792]; SLC16A11 (IntAct) [PMID 28666119]; SLC38A1 (IntAct) [PMID 25561175]; SLC6A5 (BioGRID) [PMID 33961781]; SLC9A1 (IntAct/BioGRID/HPRD) [PMID 8901634, 11350981, 12576672, 27751915, 31912575]; SLC9A2 (BioGRID/HPRD) [PMID 8901634, 12576672]; SLC9A3 (BioGRID/HPRD) [PMID 12576672]; SLC9A4 (BioGRID/HPRD) [PMID 12576672]; SLC9A5 (BioGRID/HPRD) [PMID 12576672, 33961781]; ST7 (BioGRID) [PMID 29395067]; STK17B (HPRD) [PMID 11481038]; TGOLN2 (BioGRID) [PMID 35696571]; TMEM216 (IntAct/BioGRID) [PMID 26638075].
CHP1 interacts with TMPRSS4 (BioGRID) [PMID 34709727]; TRIM67 (BioGRID) [PMID 36215168]; TSPAN15 (BioGRID) [PMID 33961781]; UBC (BioGRID) [PMID 28190767]; UNC93B1 (IntAct/BioGRID) [PMID 30833792]; USP14 (BioGRID) [PMID 30425250]; VAV1 (IntAct/BioGRID) [PMID 32203420]; XPO1 (BioGRID) [PMID 26673895]; ZRANB1 (BioGRID) [PMID 35944360].